# dilatation

Organism: Homo sapiens
Source: Harmonizome dataset GeneRIF Biological Term Annotations
Set type: biological term
Association: gene-biological term associations from literature-supported statements describing functions of genes
Measurement: association by literature curation

Genes (44):
ACE2, ADIPOQ, ADRB2, AGT, APOE, BMPR1A, CASP3, COL4A1, CXCL8, CYBB, DMD, DSG1, DSG2, EDN1, F2R, FAS, FASLG, FBN1, FLT1, GATA5, HLA-DRB1, ICAM1, IL1B, IL6, JUP,
MBL2, MMP2, MMP3, MMP9, MTHFR, NOS3, NPPB, NPY, PI3, PTEN, SCN5A, SELE, SERPINA1, TGFB1, TGFBR2, TNC, VCAM1, VEGFA, WT1
